sphingolipid biosynthetic process
Nakaseomyces glabratus CBS 138, Gene Ontology annotations

The chemical reactions and pathways resulting in the formation of sphingolipids, any of a class of lipids containing the long-chain amine diol sphingosine or a closely related base (a sphingoid).

Identifier: GO:0030148
Synonyms: sphingolipid anabolism; sphingolipid biosynthesis; sphingolipid formation; sphingolipid synthesis
Parent terms: is a sphingolipid metabolic process; is a lipid biosynthetic process
Child terms with annotated genes: glycosphingolipid biosynthetic process (1)
Aspect: biological process
Evidence codes: IEA electronic annotation; IMP mutant phenotype

Genes annotated directly (4):
- FEN1: acts upstream of or within, IMP PMID:22909030; IMP PMID:39250486
- IFA38 (ketoreductase): acts upstream of or within, IMP PMID:22909030
- SUR2 (sphingosine hydroxylase): acts upstream of or within, IMP PMID:22909030; IEA
- SUR4: acts upstream of or within, IMP PMID:22909030

Further genes annotated to more specific terms (1):
- CAGL0M05621g
